GO term: exopolyphosphatase activity
Species: Danio rerio
Database: Gene Ontology annotations
Description: Catalysis of the reaction: polyphosphate(n) + H2O = polyphosphate(n-1) + phosphate.
Identifier: GO:0004309
Parent terms: is a pyrophosphatase activity
Aspect: molecular function
Evidence codes: IBA biological aspect of ancestor

Genes annotated directly (1):
- prune1 (prune exopolyphosphatase 1): enables, IBA
